uracil binding
Danio rerio, Gene Ontology annotations

Binding to uracil.

Identifier: GO:0002058
Parent terms: is a pyrimidine nucleobase binding
Aspect: molecular function
Evidence codes: IBA biological aspect of ancestor

Genes annotated directly (1):
- dpydb (dihydropyrimidine dehydrogenase b): enables, IBA
